# PMC3076503__F4

Organism: Homo sapiens
Source: Harmonizome dataset PFOCR Pathway Figure Associations 2024
Set type: pathway
Association: protein-pathway associations extracted from figures in published literature
Measurement: association by literature curation

Bioenergenesis neurotransmitter pathways with differentially expressed genes between frontal cortex and hippocampus (Pathway Figure Optical Character Recognition, )

Genes (38):
- NDUFA10 (NADH:ubiquinone oxidoreductase subunit A10)
- HK2 (hexokinase 2)
- CPT1A (carnitine palmitoyltransferase 1A)
- ATPAF2 (ATP synthase mitochondrial F1 complex assembly factor 2)
- ADH6 (alcohol dehydrogenase 6 (class V))
- COX6C (cytochrome c oxidase subunit 6C)
- SUCLA2 (succinate-CoA ligase ADP-forming subunit beta)
- ABAT (4-aminobutyrate aminotransferase)
- NDUFS2 (NADH:ubiquinone oxidoreductase core subunit S2)
- ELK1 (ETS transcription factor ELK1)
- NDUFAF1 (NADH:ubiquinone oxidoreductase complex assembly factor 1)
- COX15 (cytochrome c oxidase assembly factor COX15)
- RXRA (retinoid X receptor alpha)
- COX7A2 (cytochrome c oxidase subunit 7A2)
- SDHC (succinate dehydrogenase complex subunit C)
- AGXT (alanine--glyoxylate aminotransferase)
- ACSL3 (acyl-CoA synthetase long chain family member 3)
- SLC25A18 (solute carrier family 25 member 18)
- GAD1 (glutamate decarboxylase 1)
- PPA2 (inorganic pyrophosphatase 2)
- GSTZ1 (glutathione S-transferase zeta 1)
- ACAA2 (acetyl-CoA acyltransferase 2)
- ATP6V1E1 (ATPase H+ transporting V1 subunit E1)
- OGDH (oxoglutarate dehydrogenase)
- COXFA4 (cytochrome c oxidase associated subunit FA4)
- NDUFB10 (NADH:ubiquinone oxidoreductase subunit B10)
- CS (citrate synthase)
- NDUFA1 (NADH:ubiquinone oxidoreductase subunit A1)
- PPARD (peroxisome proliferator activated receptor delta)
- GAPDH (glyceraldehyde-3-phosphate dehydrogenase)
- SDHB (succinate dehydrogenase complex iron sulfur subunit B)
- MIPEP (mitochondrial intermediate peptidase)
- DDC (dopa decarboxylase)
- GPX1 (glutathione peroxidase 1)
- ACSL6 (acyl-CoA synthetase long chain family member 6)
- GRB2 (growth factor receptor bound protein 2)
- MKNK1 (MAPK interacting serine/threonine kinase 1)
- UQCRFS1 (ubiquinol-cytochrome c reductase, Rieske iron-sulfur polypeptide 1)

Study: PMC3076503
Link: https://pfocr.wikipathways.org/figures/PMC3076503__F4.html
